tumorenhancing
Homo sapiens, Harmonizome dataset GeneRIF Biological Term Annotations

Set type: biological term
Association: gene-biological term associations from literature-supported statements describing functions of genes
Measurement: association by literature curation

Genes (7):
IGF1R, RET, TXNDC5, ERBB2, STK11, EPHA2, MET
